# SLCO4A1-AS1

Organism: Homo sapiens
Source: Enrichr library lncHUB lncRNA Co-Expression
Set type: genes whose expression correlates most with the named gene across public RNA-seq samples
Resource: https://amp.pharm.mssm.edu/lnchub/

Genes (100):
- FNDC10 (fibronectin type III domain containing 10)
- HPDL (4-hydroxyphenylpyruvate dioxygenase like)
- ADCK1 (aarF domain containing kinase 1)
- ABCD1 (ATP binding cassette subfamily D member 1)
- R3HCC1L (R3H domain and coiled-coil containing 1 like)
- ASB11 (ankyrin repeat and SOCS box containing 11)
- HACL2 (2-hydroxyacyl-CoA lyase 2)
- LRRN4CL (LRRN4 C-terminal like)
- TRPM1 (transient receptor potential cation channel subfamily M member 1)
- TBC1D16 (TBC1 domain family member 16)
- AP5B1 (adaptor related protein complex 5 subunit beta 1)
- TNFRSF14 (TNF receptor superfamily member 14)
- SOX10 (SRY-box transcription factor 10)
- GYPC (glycophorin C (Gerbich blood group))
- GPR137B (G protein-coupled receptor 137B)
- TEKTIP1 (tektin bundle interacting protein 1)
- URM1 (ubiquitin related modifier 1)
- MLANA (melan-A)
- PARVB (parvin beta)
- NARF (nuclear prelamin A recognition factor)
- CHCHD6 (coiled-coil-helix-coiled-coil-helix domain containing 6)
- BIRC7 (baculoviral IAP repeat containing 7)
- CAPN3 (calpain 3)
- SPACA1 (sperm acrosome associated 1)
- MFSD12 (major facilitator superfamily domain containing 12)
- ST3GAL4 (ST3 beta-galactoside alpha-2,3-sialyltransferase 4)
- GPR143 (G protein-coupled receptor 143)
- ST6GALNAC2 (ST6 N-acetylgalactosaminide alpha-2,6-sialyltransferase 2)
- TYRP1 (tyrosinase related protein 1)
- CDK2 (cyclin dependent kinase 2)
- CABLES1 (Cdk5 and Abl enzyme substrate 1)
- RAB38 (RAB38, member RAS oncogene family)
- LGI3 (leucine rich repeat LGI family member 3)
- RTTN (rotatin)
- SOX1 (SRY-box transcription factor 1)
- NSG1 (neuronal vesicle trafficking associated 1)
- PPT2 (palmitoyl-protein thioesterase 2)
- GLMP (glycosylated lysosomal membrane protein)
- GPR150 (G protein-coupled receptor 150)
- BBC3 (BCL2 binding component 3)
- ZNF749 (zinc finger protein 749)
- SLC45A2 (solute carrier family 45 member 2)
- HPS1 (HPS1 biogenesis of lysosomal organelles complex 3 subunit 1)
- MITF (melanocyte inducing transcription factor)
- GPR153 (G protein-coupled receptor 153)
- FAM53B (family with sequence similarity 53 member B)
- TFAP2A (transcription factor AP-2 alpha)
- SLC7A4 (solute carrier family 7 member 4)
- TMEM200C (transmembrane protein 200C)
- PLOD3 (procollagen-lysine,2-oxoglutarate 5-dioxygenase 3)
- HSPB2 (heat shock protein family B (small) member 2)
- PNMA6A (PNMA family member 6A)
- VAT1 (vesicle amine transport 1)
- TSPAN10 (tetraspanin 10)
- MMP17 (matrix metallopeptidase 17)
- PIP4K2A (phosphatidylinositol-5-phosphate 4-kinase type 2 alpha)
- FLYWCH1 (FLYWCH-type zinc finger 1)
- RENBP (renin binding protein)
- PNMA3 (PNMA family member 3)
- PAX3 (paired box 3)
- SLCO4A1 (solute carrier organic anion transporter family member 4A1)
- MAP3K11 (mitogen-activated protein kinase kinase kinase 11)
- NHEJ1 (non-homologous end joining factor 1)
- SLC24A5 (solute carrier family 24 member 5)
- WDR81 (WD repeat domain 81)
- EXOC3 (exocyst complex component 3)
- PMEL (premelanosome protein)
- C10orf90 (chromosome 10 open reading frame 90)
- ABCB5 (ATP binding cassette subfamily B member 5)
- RASGRP3 (RAS guanyl releasing protein 3)
- C16orf96 (chromosome 16 open reading frame 96)
- NLE1 (notchless homolog 1)
- EXTL1 (exostosin like glycosyltransferase 1)
- SNX8 (sorting nexin 8)
- FZD9 (frizzled class receptor 9)
- EFCAB5 (EF-hand calcium binding domain 5)
- ABR (ABR activator of RhoGEF and GTPase)
- CCDC140 (CCDC140 long non-coding RNA)
- KCNAB2 (potassium voltage-gated channel subfamily A regulatory beta subunit 2)
- LNP1 (leukemia NUP98 fusion partner 1)
- CLCN7 (Cl-/H+ antiporter 7)
- KIF25 (kinesin family member 25)
- GYG2 (glycogenin 2)
- IRF4 (interferon regulatory factor 4)
- RGS20 (regulator of G protein signaling 20)
- GAPDHS (glyceraldehyde-3-phosphate dehydrogenase, spermatogenic)
- KCNG2 (potassium voltage-gated channel modifier subfamily G member 2)
- TMEM201 (transmembrane protein 201)
- ALX1 (ALX homeobox 1)
- VPS33B (VPS33B late endosome and lysosome associated)
- SLC6A17 (solute carrier family 6 member 17)
- OR7A5 (olfactory receptor family 7 subfamily A member 5)
- FAM209A (family with sequence similarity 209 member A)
- CRTAC1 (cartilage acidic protein 1)
- OCA2 (OCA2 melanosomal transmembrane protein)
- MGAT5B (alpha-1,6-mannosylglycoprotein 6-beta-N-acetylglucosaminyltransferase B)
- PKNOX2 (PBX/knotted 1 homeobox 2)
- ACCSL (1-aminocyclopropane-1-carboxylate synthase homolog (inactive) like)
- CLN6 (CLN6 transmembrane ER protein)
- CA14 (carbonic anhydrase 14)
